# PMC4488505 F5

Organism: Homo sapiens
Source: Enrichr library PFOCR Pathways 2023
Set type: genes read from a pathway figure of a published paper
Resource: https://pfocr.wikipathways.org/

Genes (29):
- SRC (SRC proto-oncogene, non-receptor tyrosine kinase)
- BCL2 (BCL2 apoptosis regulator)
- PRKACA (protein kinase cAMP-activated catalytic subunit alpha)
- PDGFRB (platelet derived growth factor receptor beta)
- MAP2K1 (mitogen-activated protein kinase kinase 1)
- PTK2B (protein tyrosine kinase 2 beta)
- LCK (LCK proto-oncogene, Src family tyrosine kinase)
- CCNE1 (cyclin E1)
- CDK2 (cyclin dependent kinase 2)
- MAPK7 (mitogen-activated protein kinase 7)
- IRS1 (insulin receptor substrate 1)
- SOCS2 (suppressor of cytokine signaling 2)
- MAP2 (microtubule associated protein 2)
- SYK (spleen associated tyrosine kinase)
- CDKN3 (cyclin dependent kinase inhibitor 3)
- AKT1S1 (AKT1 substrate 1)
- RET (ret proto-oncogene)
- CHUK (component of inhibitor of nuclear factor kappa B kinase complex)
- EIF2AK2 (eukaryotic translation initiation factor 2 alpha kinase 2)
- PRKCA (protein kinase C alpha)
- NPM1 (nucleophosmin 1)
- MAPK3 (mitogen-activated protein kinase 3)
- STAT1 (signal transducer and activator of transcription 1)
- PTEN (phosphatase and tensin homolog)
- BMX (BMX non-receptor tyrosine kinase)
- JUN (Jun proto-oncogene, AP-1 transcription factor subunit)
- RPS6KB1 (ribosomal protein S6 kinase B1)
- MAPK8 (mitogen-activated protein kinase 8)
- MTOR (mechanistic target of rapamycin kinase)

Study: PMC4488505
